Disease: immunodeficiency 25
Species: Xenopus tropicalis
Database: Alliance of Genome Resources disease annotations
Description: A T cell deficiency characterized by decreased T cell counts, normal B cell counts, and eosinophilia that has material basis in homozygous or compound heterozygous mutation in the CD247 gene on chromosome 1q24.2.
Identifier: DOID:0111942
Synonyms: CD247-related disorder; IMD25; immunodeficiency due to defect in CD3-zeta
Parent terms: is a autosomal recessive disease; is a T cell deficiency
Evidence codes: IEA electronic annotation

Associated genes (1):
- cd247 (CD247 molecule): implicated via orthology, IEA based on CD247 (Hsa)
